ATP1B2 (Homo sapiens): relations recorded in curated interaction databases

ATP1B2 interacts with APBB1 (IntAct) [PMID 24284412]; ATP1A1 (BioGRID) [PMID 26344197]; ATP1A3 (BioGRID) [PMID 33961781]; ATP5PB (BioGRID) [PMID 26344197]; CANX (BioGRID) [PMID 35271311]; CLGN (BioGRID) [PMID 33961781]; COPG2 (BioGRID) [PMID 26186194]; CPEB2 (BioGRID) [PMID 22157746]; GNMT (BioGRID) [PMID 33961781]; MAPT (IntAct) [PMID 35063084]; NGB (HPRD) [PMID 12958655]; RPL26 (BioGRID) [PMID 26344197]; RPLP2 (BioGRID) [PMID 26344197]; RPS18 (BioGRID) [PMID 26344197]; RPS8 (BioGRID) [PMID 26344197]; RS1 (IntAct) [PMID 17804407]; RTN4 (IntAct/BioGRID) [PMID 28514442, 33961781]; TARDBP (BioGRID) [PMID 29715546]; TRIM67 (BioGRID) [PMID 36215168]; TSPAN31 (BioGRID) [PMID 33961781].